compartment pattern specification (GO:0007386)
Mus musculus, miEAA, GO Annotations indirect mature

microRNAs (26):
mmu-let-7b-5p, mmu-miR-1195, mmu-miR-124-5p, mmu-miR-129-5p, mmu-miR-129b-5p, mmu-miR-139-5p, mmu-miR-146a-3p, mmu-miR-146a-5p, mmu-miR-146b-5p, mmu-miR-149-5p, mmu-miR-1929-5p, mmu-miR-1958, mmu-miR-26a-5p, mmu-miR-3082-5p, mmu-miR-3089-5p, mmu-miR-324-3p, mmu-miR-34a-3p, mmu-miR-34a-5p, mmu-miR-34c-5p, mmu-miR-363-5p, mmu-miR-380-3p, mmu-miR-5135, mmu-miR-6951-3p, mmu-miR-7116-3p, mmu-miR-804,
mmu-miR-9-5p
